# Benign neoplasm of esophagus

Organism: Homo sapiens
Source: DisGeNET, all sources
Class: Neoplastic Process

Score 0.3 or more (6):
- DCC (DCC netrin 1 receptor)
- EGFR (epidermal growth factor receptor)
- RNF6 (ring finger protein 6)
- TGFBR2 (transforming growth factor beta receptor 2)
- LZTS1 (leucine zipper tumor suppressor 1)
- WWOX (WW domain containing oxidoreductase)

UMLS: C0153942
